Compound: GSK1059615
Species: Homo sapiens
Database: DSigDB
Evidence: kinase inhibitor profiling, LINCS panel

Targets (86):
- STK33 (serine/threonine kinase 33): 0.6% of control activity at 10uM
- MERTK (MER proto-oncogene, tyrosine kinase): 14.0% of control activity at 10uM
- TAOK1 (TAO kinase 1): 3.0% of control activity at 10uM
- MAP4K2 (mitogen-activated protein kinase kinase kinase kinase 2): 5.8% of control activity at 10uM
- IRAK3 (interleukin 1 receptor associated kinase 3): 14.0% of control activity at 10uM
- BMP2K (BMP2 inducible kinase): 0.0% of control activity at 10uM
- CAMK2B (calcium/calmodulin dependent protein kinase II beta): 9.6% of control activity at 10uM
- HASPIN (histone H3 associated protein kinase): 6.2% of control activity at 10uM
- STK17A (serine/threonine kinase 17a): 0.2% of control activity at 10uM
- HIPK4 (homeodomain interacting protein kinase 4): 3.8% of control activity at 10uM
- GRK7 (G protein-coupled receptor kinase 7): 5.4% of control activity at 10uM
- CSNK1G2 (casein kinase 1 gamma 2): 0.1% of control activity at 10uM
- CIT (citron rho-interacting serine/threonine kinase): 4.4% of control activity at 10uM
- TSSK1B (testis specific serine kinase 1B): 2.2% of control activity at 10uM
- EIF2AK4 (eukaryotic translation initiation factor 2 alpha kinase 4): 7.4% of control activity at 10uM
- STK16 (serine/threonine kinase 16): 4.9% of control activity at 10uM
- MAP3K19 (mitogen-activated protein kinase kinase kinase 19): 0.1% of control activity at 10uM
- PI4KB (phosphatidylinositol 4-kinase beta): 0.4% of control activity at 10uM
- RIOK3 (RIO kinase 3): 1.4% of control activity at 10uM
- DCLK3 (doublecortin like kinase 3): 11.0% of control activity at 10uM
- PIM2 (Pim-2 proto-oncogene, serine/threonine kinase): 1.0% of control activity at 10uM
- RPS6KA6 (ribosomal protein S6 kinase A6): 5.2% of control activity at 10uM
- SLK (STE20 like kinase): 0.3% of control activity at 10uM
- PIK3CB (phosphatidylinositol-4,5-bisphosphate 3-kinase catalytic subunit beta): 7.1% of control activity at 10uM
- RPS6KA5 (ribosomal protein S6 kinase A5): 4.6% of control activity at 10uM
- STK17B (serine/threonine kinase 17b): 0.6% of control activity at 10uM
- CSNK1E (casein kinase 1 epsilon): 2.6% of control activity at 10uM
- CSNK1G3 (casein kinase 1 gamma 3): 2.4% of control activity at 10uM
- AXL (AXL receptor tyrosine kinase): 7.6% of control activity at 10uM
- CLK3 (CDC like kinase 3): 0.1% of control activity at 10uM
- PIK3C2B (phosphatidylinositol-4-phosphate 3-kinase catalytic subunit type 2 beta): 0.2% of control activity at 10uM
- DAPK2 (death associated protein kinase 2): 1.7% of control activity at 10uM
- NEK10 (NIMA related kinase 10): 0.0% of control activity at 10uM
- RPS6KA2 (ribosomal protein S6 kinase A2): 12.0% of control activity at 10uM
- AAK1 (AP2 associated kinase 1): 1.0% of control activity at 10uM
- HIPK3 (homeodomain interacting protein kinase 3): 1.2% of control activity at 10uM
- MYLK4 (myosin light chain kinase family member 4): 2.2% of control activity at 10uM
- DYRK1A (dual specificity tyrosine phosphorylation regulated kinase 1A): 0.0% of control activity at 10uM
- CAMKK1 (calcium/calmodulin dependent protein kinase kinase 1): 12.0% of control activity at 10uM
- JAK3 (Janus kinase 3): 0.0% of control activity at 10uM
- MAPK15 (mitogen-activated protein kinase 15): 0.1% of control activity at 10uM
- PIM1 (Pim-1 proto-oncogene, serine/threonine kinase): 1.0% of control activity at 10uM
- CAMKK2 (calcium/calmodulin dependent protein kinase kinase 2): 2.0% of control activity at 10uM
- DYRK1B (dual specificity tyrosine phosphorylation regulated kinase 1B): 1.2% of control activity at 10uM
- IRAK1 (interleukin 1 receptor associated kinase 1): 0.3% of control activity at 10uM
- MAPKAPK5 (MAPK activated protein kinase 5): 0.2% of control activity at 10uM
- PHKG2 (phosphorylase kinase catalytic subunit gamma 2): 6.0% of control activity at 10uM
- PIK3CA (phosphatidylinositol-4,5-bisphosphate 3-kinase catalytic subunit alpha): 12.0% of control activity at 10uM; 0.8% of control activity at 10uM; 0.2% of control activity at 10uM; 0.1% of control activity at 10uM
- CLK1 (CDC like kinase 1): 0.0% of control activity at 10uM
- CSNK2A2 (casein kinase 2 alpha 2): 1.2% of control activity at 10uM
- CDK19 (cyclin dependent kinase 19): 4.2% of control activity at 10uM
- CLK2 (CDC like kinase 2): 0.2% of control activity at 10uM
- MAP2K2 (mitogen-activated protein kinase kinase 2): 4.4% of control activity at 10uM
- RIOK1 (RIO kinase 1): 1.0% of control activity at 10uM
- CSNK1D (casein kinase 1 delta): 3.6% of control activity at 10uM
- MAP2K1 (mitogen-activated protein kinase kinase 1): 1.8% of control activity at 10uM
- HIPK2 (homeodomain interacting protein kinase 2): 0.2% of control activity at 10uM
- STK11 (serine/threonine kinase 11): 12.0% of control activity at 10uM
- PIP4K2C (phosphatidylinositol-5-phosphate 4-kinase type 2 gamma): 3.2% of control activity at 10uM
- MAP2K4 (mitogen-activated protein kinase kinase 4): 9.6% of control activity at 10uM
- STK10 (serine/threonine kinase 10): 0.1% of control activity at 10uM
- PIP4K2B (phosphatidylinositol-5-phosphate 4-kinase type 2 beta): 4.0% of control activity at 10uM
- CDK8 (cyclin dependent kinase 8): 7.3% of control activity at 10uM
- MELK (maternal embryonic leucine zipper kinase): 8.6% of control activity at 10uM
- GAK (cyclin G associated kinase): 0.0% of control activity at 10uM
- CLK4 (CDC like kinase 4): 0.2% of control activity at 10uM
- HIPK1 (homeodomain interacting protein kinase 1): 6.9% of control activity at 10uM
- CDK7 (cyclin dependent kinase 7): 1.7% of control activity at 10uM
- BMPR2 (bone morphogenetic protein receptor type 2): 3.7% of control activity at 10uM
- DAPK3 (death associated protein kinase 3): 0.6% of control activity at 10uM
- DYRK2 (dual specificity tyrosine phosphorylation regulated kinase 2): 5.4% of control activity at 10uM
- BMPR1B (bone morphogenetic protein receptor type 1B): 2.0% of control activity at 10uM
- BUB1 (BUB1 mitotic checkpoint serine/threonine kinase): 12.0% of control activity at 10uM
- PIK3CG (phosphatidylinositol-4,5-bisphosphate 3-kinase catalytic subunit gamma): 0.0% of control activity at 10uM
- DAPK1 (death associated protein kinase 1): 6.4% of control activity at 10uM
- PIM3 (Pim-3 proto-oncogene, serine/threonine kinase): 2.4% of control activity at 10uM
- TAOK3 (TAO kinase 3): 13.0% of control activity at 10uM
- MTOR (mechanistic target of rapamycin kinase): 5.0% of control activity at 10uM
- DMPK (DM1 protein kinase): 2.9% of control activity at 10uM
- CAMK2A (calcium/calmodulin dependent protein kinase II alpha): 4.8% of control activity at 10uM
- CDK15 (cyclin dependent kinase 15): 9.6% of control activity at 10uM
- MYLK (myosin light chain kinase): 6.2% of control activity at 10uM
- PIK3CD (phosphatidylinositol-4,5-bisphosphate 3-kinase catalytic subunit delta): 4.8% of control activity at 10uM
- CSNK2A1 (casein kinase 2 alpha 1): 7.9% of control activity at 10uM
- PIK3C2G (phosphatidylinositol-4-phosphate 3-kinase catalytic subunit type 2 gamma): 3.8% of control activity at 10uM
- CAMK2D (calcium/calmodulin dependent protein kinase II delta): 10.0% of control activity at 10uM
